microRNA set: Interactome of polycomb repressive complex 2 (PRC2) 
Species: Homo sapiens
Database: miEAA, miRPathDB WikiPathways mature

microRNAs (16):
hsa-miR-101-3p, hsa-miR-101-5p, hsa-miR-138-5p, hsa-miR-155-5p, hsa-miR-15a-5p, hsa-miR-15b-5p, hsa-miR-195-5p, hsa-miR-19a-3p, hsa-miR-200b-3p, hsa-miR-3686, hsa-miR-424-5p, hsa-miR-429, hsa-miR-485-3p, hsa-miR-497-5p, hsa-miR-541-5p, hsa-miR-6838-5p
